Set: non-recombinational repair (GO:0000726)
Species: Danio rerio
Database: FishEnrichr library GO Biological Process 2018
Set type: genes annotated to a Gene Ontology biological process

Genes (12):
pola1, xrcc6, dclre1b, dclre1a, blm, lig4, xrcc5, rad52, rnf8, dclre1c, xrcc4, nhej1
